GO term: phosphopyruvate hydratase complex
Species: Homo sapiens
Database: Gene Ontology annotations
Description: A multimeric enzyme complex, usually a dimer or an octamer, that catalyzes the conversion of 2-phospho-D-glycerate to phosphoenolpyruvate and water.
Identifier: GO:0000015
Synonyms: enolase complex
Parent terms: is a catalytic complex; part of cytosol
Aspect: cellular component
Evidence codes: IBA biological aspect of ancestor; IDA direct assay; IEA electronic annotation

Genes annotated directly (4):
- ENO1 (enolase 1): part of, IDA PMID:3529090; IEA; IBA
- ENO2 (enolase 2): part of, IEA; IBA
- ENO3 (enolase 3): part of, IEA; IBA
- ENO4 (enolase 4): part of, IEA; IBA
